Organism: Homo sapiens
Source: Harmonizome dataset GeneRIF Biological Term Annotations
Set type: biological term
Association: gene-biological term associations from literature-supported statements describing functions of genes
Measurement: association by literature curation

Genes (275):
TGFB1, MX1, APOB, ICAM1, SLIT2, LGALS3, IL10, RETN, ARMS2, EGF, BRCA1, COL4A5, KRIT1, IL18, PON3, OGG1, NR4A2, CD86, VEGFA, PCDH10, TSC2, POLB, NF1, CHI3L1, TWIST1,
SLC9A1, TGM2, RB1, NR1D1, ETS1, HMGB1, CNR1, TBXAS1, MAL, IFNL1, POLL, FXYD1, NPY, FHIT, SCN3A, CAV1, SLC6A4, CD36, TDP1, CSF1, SH3BP2, CXCL16, ABCA1, PTEN, FBXO11,
MLH1, APOA1, ARNT, CD40, ITPKC, HLA-G, CORT, HDAC1, ANGPT1, S100B, SRA1, PRDX1, FGFR2, SERPINC1, TNF, ALDH1A1, ALOX5, TOP2A, IL17A, CA2, ADAM8, PCNA, FABP4, PRKDC, APEX1,
TMPRSS2, ATXN2, PLA2G10, AKT1, MCM4, IFNK, SLC6A3, MMP9, ERCC2, MPG, ERCC6, ALMS1, XPC, TP53BP1, CD99, HRAS, CD34, OLR1, MTA1, MMP2, CFTR, VTCN1, LEP, TWIST2, FOXP3,
NR4A3, POLK, SOCS3, ELANE, GGT1, REV1, CYP2C19, EZH2, RPA1, PTGS2, CETP, CDKN1C, HLA-DPB1, SOCS1, BDNF, HBEGF, ANKRD1, PDGFRA, FGFR3, HLA-DRB1, AVP, IFNLR1, ACE, POLH, CD9,
AGTR1, JAK2, PF4, AAMP, PDPN, ERCC4, FGF10, ITGB3, APOE, GSTT1, CLC, PAX2, PLA2G5, MYC, CX3CL1, CCL2, AQP4, CUL1, SPRTN, ESR2, CHIT1, FLI1, FOLH1, TP53, PON1,
SLC2A1, CXCR2, TP63, TNC, MCM7, USF1, PSMB8, COL18A1, STAT3, BRAF, NAT2, MAPT, CADM1, F13A1, GNAS, NPPB, ABCG1, GAP43, DDB2, ITGAM, CXCR5, SLC7A5, REV3L, CASP9, PLAU,
BRCA2, MAOA, HLA-B, ORAI1, RARB, CASP3, CTLA4, MUC16, NRAS, GP6, PAPPA, S100A12, DPP4, IL6, PLIN2, DAPK1, VCAN, CD80, POLI, PRKCH, NOG, NMRAL1, BSG, FANCD2, GPC3,
RASSF1, NR4A1, NFKB1, TLR2, MMP3, FANCM, TERT, LCN2, SOS1, CANT1, MIR21, KLRK1, EGFR, LHX3, HSPA4, CXCL13, IL4, ITGAV, XRCC1, VSIG4, EBP, DNMT3A, ABCB1, C9orf72, KIT,
JUN, NCR1, BCL2, KRT16, UBC, GFAP, KRAS, HLA-F, TERC, CCND1, CFH, NOTCH2, CXCL8, RHEB, CRP, PDGFB, NOS2, MMP7, BAX, POLM, ERCC1, TLR4, PPARGC1B, CXCL1, MKI67,
CCR2, NOS3, HSP90B1, ALK, PARP1, ERG, TIMP1, VEGFC, FGF2, DDB1, POLQ, TF, NFKBIL1, ERBB2, SHH, NTF3, CUL4A, NTN1, EPO, MTHFR, CYP1A1, MGMT, ADIPOQ, GLRX5, CDKN2A

Gene set: lesion
